# TG(24:1(15Z)/20:5(5Z,8Z,11Z,14Z,17Z)/22:5(7Z,10Z,13Z,16Z,19Z))

Organism: Homo sapiens
Source: Harmonizome dataset HMDB Metabolites of Enzymes
Set type: metabolite
Association: protein-metabolite associations by manual literature curation
Measurement: association by literature curation

Genes (34):
- APOA1 (apolipoprotein A1)
- APOA4 (apolipoprotein A4)
- APOA5 (apolipoprotein A5)
- APOB (apolipoprotein B)
- APOC3 (apolipoprotein C3)
- APOE (apolipoprotein E)
- CD36 (CD36 molecule (CD36 blood group))
- CEL (carboxyl ester lipase)
- CES1 (carboxylesterase 1)
- CETP (cholesteryl ester transfer protein)
- CPT1A (carnitine palmitoyltransferase 1A)
- CPT1B (carnitine palmitoyltransferase 1B)
- CPT2 (carnitine palmitoyltransferase 2)
- DGAT1 (diacylglycerol O-acyltransferase 1)
- DGAT2 (diacylglycerol O-acyltransferase 2)
- LIPA (lipase A, lysosomal acid type)
- LIPC (lipase C, hepatic type)
- LIPE (lipase E, hormone sensitive type)
- LIPF (lipase F, gastric type)
- LIPG (lipase G, endothelial type)
- LPL (lipoprotein lipase)
- MGLL (monoglyceride lipase)
- MOGAT1 (monoacylglycerol O-acyltransferase 1)
- MOGAT2 (monoacylglycerol O-acyltransferase 2)
- MOGAT3 (monoacylglycerol O-acyltransferase 3)
- MTTP (microsomal triglyceride transfer protein)
- P4HB (prolyl 4-hydroxylase subunit beta)
- PLB1 (phospholipase B1)
- PNLIP (pancreatic lipase)
- PNLIPRP1 (pancreatic lipase related protein 1)
- PNLIPRP2 (pancreatic lipase related protein 2 (gene/pseudogene))
- PNPLA3 (patatin like domain 3, 1-acylglycerol-3-phosphate O-acyltransferase)
- PNPLA4 (patatin like domain 4, phospholipase and triacylglycerol lipase)
- SLC27A1 (solute carrier family 27 member 1)

Link: http://www.hmdb.ca/metabolites/HMDB52346
